# POU5F1 (POU class 5 homeobox 1) (part 4 of 9)

Organism: Homo sapiens
Source: GTRD 20.06
Method: at least one ChIP-seq meta-cluster of the factor in the promoter, -1000 to +100 bp from the transcription start site

Bound genes, continued:
LIG4 PAPOLB ADCYAP1R1 N4BP1 METTL21A SUCLG2-DT AC012640.3 TMEM130 MIR10B DUS3L ACE3P AD001527.1 ENSG00000255267 ALMS1P1 CA7 SLC5A6 VSIG10 MT1A BTBD7P2 TWNK GPRIN1 IGF2R ZNF384 LINC01605 ENSG00000267299
KLF16 ARL5B RAB7A AC040977.1 AL157414.1 TRAV6 SYCE2 KCNK12 FCF1 AL592071.1 ATG7 ENSG00000250731 ENSG00000232879 TUT7 PRECSIT ENSG00000223982 TUBA4B ENSG00000279694 SUCLA2P2 RPL23AP39 TBR1 RPS29 MIR4670 RGS20 MRGBP
POLR2E PBDC1 ANO2 AP003400.1 TNPO1 ZIC5 HAUS4 LINC02360 ANXA13 ENSG00000283023 HIVEP2 TVP23B HNF4G ENSG00000232265 ZNF445 SH2D7 CCDC200 SSU72 LOC101928965 SCAANT1 MTND6P32 KIF3C PTPN23 CORO1C ENSG00000229647
CEBPZ LINC02955 AL117379.1 AC007179.1 RUSC2 PRSS56 THOC3 LINC01399 MVB12B RAB6C ENSG00000229386 GPR78 USB1 RN7SL793P LGALS8 ENSG00000177447 KCTD9 DDX28 MMP24 RNVU1-6 SAMD3 MT-TW CDX4 ECSCR MAP3K9-DT
ENSG00000259316 LYSMD2 SLC25A5P1 TIMM8B ENSG00000260778 ADAD2 ENSG00000183929 MLX AK5 LOXL3 RAP2C-AS1 RAB27B RNVU1-3 AC022364.1 CCDC86 AC100872.2 CNTFR ITFG2-AS1 APBB2 USP2 IFT80 DCTN2 SRP54 BSCL2 GFRA2
SPINT2 DOCK2 EIF1AY IGLV3-16 ZNF32 ENSG00000279236 HADH MLF2 LINC01483 ACTR1A ENSG00000233225 HPS1 SLC61A1 ABL2 IFNGR2 LINC03065 NGEF DPPA2 WDR49 ENSG00000218512 ZNF730 P4HB THBS2 CCDC17 SLC4A7
PPTC7 PITPNM2 ROBO1 RNU1-131P UBN2 DLK2 AC112907.1 ALK CRADD MIR4429 MRPS6P1 AC007216.2 AGAP1 LINC00960 CAP2 EIF3J-DT NDUFB1 ARVCF AC087388.1 TYW5 ZNF691 LINC00494 AC092132.1 TAX1BP1 AC010547.2
ENSG00000251450 HERPUD2 VMP1 LOC100420066 ENSG00000279369 MTG2 TOP1 MTCO1P25 SRGAP2 ENSG00000213128 PLA2G4E SLC12A7 ABTB2 AC097639.1 TGM2 RETREG3 EPHX4 BCAT1 SCFD2 CBLN2 RN7SL141P ABCC1 ATP13A4 SPMIP3 SLC46A3
MTND4LP5 MPHOSPH8 HOTAIRM1 AP000350.6 TTC41P PAN3 HES6 EIF2B4 AP001094.2 CYP2T1P ATP8B3 DSCR4 ENSG00000236713 ENSG00000253434 DZIP1 CDK20 CCT3 U6 MIR3199-2 RARG NLRP7 ZNF512 AC114271.1 ENSG00000224301 TOMM7
ENSG00000227632 OR5G3 NFE2L2 HIPK1-AS1 SNORD94 CLPTM1L KIFBP AC019186.1 ENSG00000239218 SRP68 RAVER1 AC034223.1 ENSG00000140650 TASP1 ENSG00000281655 CHST13 SCAMP5 ENSG00000229949 MUC16 ENSG00000186301 ENSG00000276609 ENSG00000227589 PSMD9 WDTC1 ZNF680
CERS3 NDUFA9 ZNF691-DT HOXD13 CFAP263 TRIO COLQ GPR61 AC023632.6 DDX19B CCDC122 PBX1 GDAP2 ENSG00000237978 PKHD1 IMPDH1P10 IL18R1 AMACR SPCS1 MON1A ETFB ADCK2 AC084211.1 AC055811.3 OCA2
HK2 RNU6-826P GPBP1 SMARCA2 DSP-AS1 TCF20 RBM11 PRRC2C AC068058.1 ENSG00000279069 MGAT2 COPS3 EXD1 MIR103B1 SNORD13E PHOSPHO2 ATP5MG AL109614.1 DPP6 ENSG00000265257 Z98752.1 PROX1 ZNHIT3 ARL16 LOC107984807
TMEM39B AC096992.2 MIR548AH SMG1P3 R3HDM2 ENSG00000248222 ENSG00000259413 DNASE2 ENSG00000118976 NFIX PEG3 SOAT1 ENSG00000237806 CELF6 PLAA AC012508.1 DPH7 C1orf210 RPF2 CRPPA MIR512-2 ZNF550 ENSG00000232235 IL11 ARHGEF11
MAD2L2 AL392046.1 ENSG00000269352 AL445288.1 PLA2G3 MORN4 ENSG00000220377 AC015923.1 PROCR ENSG00000227072 MIF4GD-DT ZBTB7C PCMT1 KANK3 ROM1 UNC5B IPMK RPPH1 MIR4664 UBE2G1 RNU7-65P COX7A2L ZNF3 ADAMTSL2 TIMM50
PRDX6 CCDC85A ADGRL1 ECE1 WDR45 MPHOSPH10P1 SRD5A3 AL353612.1 AP4E1 ENSG00000283233 LINC02902 SWAP70 ENSG00000279161 CZIB TOP1MT DDX11L10 SNRPA POLR2I SLC44A3 EPC1 POT1 AC012307.1 EDF1 EIF4A2 PHKG2
MTND1P2 ZNF776 AC004706.1 TACR2 RHOBTB3 ENSG00000231188 MIR4762 SOD1 ENSG00000253421 PZP AC132872.2 OR51M1 ZNF793-AS1 RASL10B RCC2P4 EFNA2 ENSG00000254225 PMPCB SEZ6L EFHD1 EFNA1 RNA5SP360 LDLRAD4 ENSG00000229211 MRPS21P5
TP53BP1 ENSG00000228473 AC132217.1 ENSG00000279300 ZNF566 NOX5 EML1 ENSG00000259286 ENSG00000260081 AC104237.2 SMIM2-AS1 IGFBPL1 RPS3P3 CRPPA-AS1 ATF6 TXNDC15 LINC02912 DLGAP4 ENSG00000237073 C11orf24 FRAT1 AC093248.1 SLCO5A1 AC084018.1 PURA
ENSG00000226827 RNY1P5 FGF14-AS2 AOX2P LCMT2 LGALSL ZNF818P AC093152.1 ENSG00000257411 GUSB GAB4 LINC01315 CIB1 LYRM1 PLPPR1 RBM15 FMC1 CENPE SLC8A2 ENSG00000239969 KRT18P55 ENSG00000230695 NINJ1 PITRM1 C19orf47
CTSV LRRC15 PARP11 FADD ARG2 JPT1 CDK3 MEA1 NTSR2 PRXL2B JPH3 LINC00881 TSR1 SLC25A18 TRIM36 GPR156 FAM181B SCP2 PPFIBP2 ENSG00000253894 ENSG00000279183 ALDH18A1 GCSHP2 SCN3A RNU11
UBASH3B ENSG00000228420 GYS1 AC233992.1 BTBD6 AC009102.1 LOC100418888 RNF6 SACK1H AL137071.1 AL096869.3 AC018653.1 CA13 GFOD3P ALPL KRTAP1-5 BAD LOC100132659 PVALEF ENSG00000237004 GPR19 MARCHF11 PRKAB2 COPG1 ALDOC
RPL7 ENSG00000270258 ADRA2C RHPN1-AS1 KIN RND1 FP565171.1 C19orf81 DCK PPIH MSC PAXIP1 SPPL2B UGT1A10 PCYT2 ENSG00000224685 LOC105371574 NUP93 ENSG00000254779 TEX2 RNU5F-1 SLC12A9-AS1 AC084864.1 B3GALT1 FTSJ1
TLL1 RPS4XP16 SELP SEMA3F AC005828.2 FBXO7 LPAR6 LINC01600 LGALS3BP FAN1 ITLN2 CORIN TMEFF1 ENSG00000178082 INTS6L AC018450.1 MAGOH MSMO1 AC011445.1 GAD1 ENSG00000255556 ESRRA KAT6A NOAZFP ATAD3C
AC122694.1 AC095057.2 RPL37 AFDN RILPL2 ERCC8 AC012513.1 NFIA NAXE NFKBIA HERC2 PABPC5 RN7SL736P ENSG00000227790 ZNF461 LOC124900316 ENSG00000224927 PVALB SELENBP1 EIF4G2 ENSG00000283208 CC2D1B FSTL1 ENSG00000260565 C2orf72
ENSG00000230105 COL1A1 PTPMT1 PGA5 PSMG4 ABHD12B RNA5SP110 FNIP2 AF106564.1 PLBD1-AS1 ETNK2 CHI3L2 SHC2 SEPSECS TAS2R43 KCNJ4 ZNF260 UBR1 CCER2 PRSS35 RNU6-261P ENSG00000244153 ENSG00000267335 ZFX DOCK5
LOC124904411 NXNL2 ENSG00000278952 FZD4 AP005329.3 ZDHHC23 LNPEP LOC124900237 MICALL2 SAP130 PTPN3 MT-ND5 EPHB1 AP003031.1 TUBA1A CORO6 UBL3 RNY3 TMEM141 LOC101929268 HNRNPUL2-BSCL2 MLLT1 ENSG00000272645 UBE2N HID1
WBP2 AC018607.1 TOMM20 AC084809.1 ARL10 SP110 AL445933.2 CBX4 AC034102.3 TNRC6C CNKSR1 SLC35A5 ENSG00000256972 ATXN3 HPS5 ENSG00000279809 C19orf53 UTP11 MOXD1 SOBP GCN1 ENSG00000262651 TBX1 PFKL SCYL2
ENSG00000256030 ENSG00000274086 GOLGA2 MAP2K7 APP MOCS2-DT GTF3C3 ENSG00000267980 LOC124904613 MRPS25 RPL10P11 RNU6-559P DAPK1 ZNF674 SFXN5 AL591222.1 GM2A TIMM23 COQ9 TRIQK PARPBP HIF1A-AS3 CASP14 SCN1A SPON2
C17orf107 CYTL1 RN7SKP247 EGFR LMAN2 ENSG00000239828 AGFG2 OTUD5 AC107398.3 ENSG00000254591 AC016876.3 AL442128.2 ENSG00000176912 ZNF568 GLRX5 HOXA-AS3 TMEM105 CIMIP2C PNPLA4 DLX6 AKR1C4 SGSM3 EFCAB7 MOB3B TRIM47
CHRNA5 ENSG00000239392 ENSG00000228432 ENSG00000220748 PSMB2 ST6GAL1 DDN SLC35H1 ATP5MC3 SLC35B2 PLPP5 ENSG00000214559 TMEM253 TBC1D14 KRT8P22 EEF1DP6 RABGGTB MKI67 MXD3 MIR34AHG LOC124900217 RPS6P1 COMMD7 AMMECR1 ENSG00000256861
PDLIM3 MFSD6 SND1-IT1 MAP3K8 GNPDA2 AC074050.2 MILR1 ARHGEF25 LINC00847 TDRKH-AS1 WDR59 HROB SFRP1 ADCY5 ENSG00000227068 MT-TN SNORA10B GEMIN4 ZNF501 SPRY4 CPM CALB1 UBTF BOP1 DNAJB4
GLIS1 CLINT1 SOCS1 MIR378J TIMM23B ENSG00000249985 COX7A2 OSBPL9 ENSG00000233659 KATNAL2 ENSG00000116957 BRPF1 L2HGDH ENSG00000253590 ITGA8 PACSIN2 EIF2S1 LOC100132172 RPSAP31 SLCO2B1 DNAJB6 TRIAP1 ENSG00000188086 ENSG00000225506 ENSG00000267653
ENSG00000226043 ALOX15 LOC124900393 LZTR1 LHX1 PEX1 RIOK2 ENSG00000253525 CYP4A27P RCC1 ENSG00000255916 GREM1 TBC1D20 ASPNAT ENSG00000241383 SPRY1 ENSG00000225126 CNOT8 SACK1C ENSG00000234001 CHRNA1 ENSG00000254860 LINC-ROR YME1L1 AC132872.1
ENSG00000254297 CTR9 RPL5P16 ENSG00000226862 CBX6 ENSG00000276991 CSTPP1 ENSG00000259738 HMGXB3 CIP2A TMEM277P LINC01159 UBE2R2 ZNF354B LINC02159 ENSG00000257345 LINC01638 RASAL2-AS1 AMOT HSDL2 MNT S100PBP ENSG00000242267 BTBD19 ENSG00000185960
DHFR2 GZF1 ZNF471 LINC03022 AC016027.1 HMGB1 ENSG00000272714 ZNF624 GRIA2 TMEM168 GBX1 ENSG00000277986 THBS4-AS1 UPK1A ENSG00000226024 INHBA ARHGEF26 TRAF2 GNB2 ACAA2 MAGIX APH1A LOC105378209 ZNF606-AS1 AC003986.2
GPATCH2 RPL6 ENSG00000251254 CLK2 UBE2G2 ENSG00000249863 RPS18P4 CAND2 RPL6P17 ENSG00000228289 RPL4P6 TIAL1 DNAAF5 XKR7 CALCRL MIR3664 TMEM132A LINC00557 ENSG00000279625 HAX1 ENSG00000280281 TWSG1 ATOX1 AVEN ENSG00000275448
SPHK2 KIF26B TXNRD2 SLAMF8 BTG3 CIB2 AL365330.1 CCDC13 HDGFL2 HSCB ALDH1A3 TCERG1 AC089998.1 SPATA31G1 AC026785.3 ENSG00000221753 LINC02312 SPHK1 GLRA2 TAMM41 ARID5A ENSG00000223485 SLAIN2 ENSG00000235944 SCARNA4
LOC124900311 ENSG00000227492 PLIN4 CHD6 ENSG00000214460 ENSG00000271198 PRMT5 AL596244.1 FDX2 ADAM23 ENSG00000270136 MRO ARCN1 VIT RNU6-1194P AL157904.1 LOC105372435 ELP5 ZBTB10 COG1 AL135924.2 INTS11 FRMD6 PAQR5-DT HSPA2-AS1
DNAJB12 ENSG00000233975 THUMPD1 SNRPD3 SLC6A17 ENSG00000233491 CABIN1 QPCT AC104564.2 ADAMTSL1 SYNJ2BP WDR77 AF067845.5 TIGD6 ABCC12 SHROOM3 PAFAH1B1 PKNOX1 SNORA74A OBSCN ENSG00000236762 ENSG00000256035 ALG3 ENSG00000268222 ENSG00000268892
NRAS ENSG00000227195 AC012404.2 UBL5 TRMT61A LOC105369187 UIMC1 PRDM16-DT TP53AIP1 COMMD5 TTN LOC124903883 NEUROD1 IL2RA ZNF577 ENSG00000267452 GP2 TXNDC17 CDC27 H4C11 PEX12 TMEM161B ARHGEF2-AS2 AL354821.1 ENSG00000272356
CRELD2 ENSG00000271918 MIR3145 KLHL27 ARC MICOS10-DT ENSG00000232090 HDAC6 PRIM2 SETBP1 CFAP44 AL359706.1 SELENOO BCKDHA FBXL4 STEAP3-AS1 ZBTB8B ENSG00000236347 FAM167A-AS1 CARNMT1 RPF2P1 ATP6V1G2 SCO1 BLOC1S5 TXNL4A
KLHL4 AC073263.2 XNDC1N VEZT CHRM3-AS2 ZNF507 JKAMP MRTO4 ARNT2-DT JPT2 FUZ AC064807.4 SMAD2 AHI1 MIR153-1 AC090971.5 KCNK9 EPO MT-TK ENSG00000234350 DAPK2 ENSG00000274259 CCNG2 LYSMD1 TAF15
LOC124900637 F11R GATA2 DYNC1I2 XRCC4 CAMK2N2 BMP8A EEF1A1P3 DNAJC11 THAP3 ENSG00000223723 ADCY3 RAMP2 RAB5C ZNF605 AC092667.1 ZNF16 LOC124905065 ENSG00000265982 RHBDD2 ATXN7L1 ENSG00000279753 MFSD2B KANSL3 AC012313.7
CATSPERQ PNPLA6 SLC35C1 LINC02153 ENSG00000253549 STARD8 TCN2 AC004702.1 AC006449.1 GSDMB CSNK2A1 AC010735.2 ZNF417 KIRREL3-AS3 ERRFI1 MAT2A CHMP3 ENSG00000249996 DNAJC9-AS1 ENSG00000269547 LINC01409 LOC124900181 ENSG00000255365 BBS7 ENSG00000267059
LINC01852 AL031587.2 MIR124-1HG TM6SF2 PAFAH1B2P2 MMRN2 AC108066.1 RPL21P26 LEMD1-AS1 OR2Q1P PEA15 ENSG00000261711 CHD4 ENSG00000251604 BSN-DT INSIG2 BCAR1 TECPR2 BEST1 TM2D1 ENSG00000257146 CPEB4 PTPRT PRELID3BP11 AL355306.2
ENSG00000279655 ENSG00000261487 RNA5SP238 IL36R SLC26A11 FAM114A1 OPRK1 ZFAND6 SYT14 SLC26A8 MTND3P8 CELF5 CRIP3 L3HYPDH ENSG00000272921 ENSG00000279097 ENSG00000234311 RASAL3 COX15 RNA5SP495 NOC2LP1 ENSG00000266282 ENSG00000267389 HYDIN FGF12-AS2
GPN3 MAGI2 NFKBIE RFT1 PTPRA TUBGCP2 ENSG00000227205 ENSG00000220986 NUP107 FAM50B ATF4 MBP ATG10 BICC1 MYO9A CDH4-AS1 RAPGEF4-AS1 HSD52 AC008808.2 LINC01095 CHROMR COG2 SNORD27 OR6V1 RNU6-643P
MAST1 SSR1 QRSL1 MSRB1 PRPF3 BAZ2B MST1 BANP ENSG00000258626 ITIH4 RPS20P28 ZNF654 LOC124907998 C5AR1 CKB AL034428.1 COPZ2 ZNF181 RNU6-1231P PDE7B AC011939.3 AC012508.2 TMED9 TSR3 LRRC46
AC087518.1 ERFE COXFA4 RPL28 ZNF571-AS1 TFAP2B AL359182.1 PEX11B SNORA80E ENSG00000228404 CALHM4 ENSG00000228624 ZNF865 MIR6737 B3GALT5-AS1 LY6L TSPAN4 TIMM10 RNU6-818P AC005597.1 ADAMTS7P3 LOC101928924 ZSWIM6 ENSG00000259786 ENSG00000235510
BX072579.2 RPL36P6 PXN-AS1 BARHL1 EYA1 CDH12 ENSG00000230617 SLC9B2 LOC101929021 CPA3 GNG7 HABP2 TAF8 LIN37 NRAV EIF4EBP2 ENSG00000253330 ENSG00000275134 BIRC3 CEP57 SOD2P1 SNTG2-AS1 ABCB8 ENSG00000229437 AC104985.1
CENPBD1P ZFYVE26 TCAF1 RPL36AP38 NPFFR1 AP003385.3 SMARCD3 ANKRD1 LOC105376060 H3P32 TPST2P1 SLC47A1P1 EVL ENSG00000261680 RPL4 GIGYF1 ENSG00000237669 FGF14 COP1 LINC02609 KRTAP21-2 TRAPPC5 GPR35 LHFPL5 GPN1
WNT11 HAS2 TTC29 PACS2 ENSG00000229585 TOX2 MPC2 SRRM2-AS1 NKX3-2 ADAM29 PGAM2 UBXN10-AS1 SMNDC1 CCL26 ARMC5 LOC401442 SNORA13 LOC124900220 TRBJ2-3 CNST C8orf48 DCUN1D3 SNX29P2 ENSG00000244493 SIN3B
ENSG00000169093 ENSG00000274922 CD8A RSL24D1 C2orf80 RABGAP1L P2RX6 SSC4D ENSG00000240790 TIPARP FBXL6 AMPD2 RNU6-432P IFT20 MED4 MIR4465 TP53I13 SMO CCDC125 AL161668.4 ABRACL TMBIM1 CINP ENSG00000256292 PPIAP68
STARD13-AS PMF1-BGLAP MOCS2 ENSG00000223968 NUP58 SGSH ENSG00000260308 MYLK PPFIA1P1 PSMG3-AS1 AL355102.3 VDAC3 KMT5C AC010273.3 RAB3A ENSG00000242242 POLDIP3 ENSG00000271134 ACER3 PRRX2 PHTF2 MTND4P13 SNRPD2 DENRP4 GRSF1
FOXL2NB RNA5SP448 UVRAG MORN1 ENSG00000224897 MAP3K12 TBX18 HMGB3P4 DOK4 AC002398.2 NR2E1 DNAJC1 ENSG00000274879 ARL6IP5 LINC01511 TRMT6 MRPL19 SNF8 TMEM255B ENSG00000280353 LIF-AS2 CPNE7 SPAG5 KDF1 KHDRBS1
ENSG00000262730 HCRTR1 ENSG00000229390 RPS2P31 ENSG00000254272 BPIFC AC010468.2 ENSG00000280139 FOXRED2 RPL34P10 SCRN1 NLN MCM10 SLC9C2 TANGO2 AC010973.2 RNF26 CSTP2 AC242988.1 AC008403.3 BUB1B ENSG00000278330 HMBOX1 LOC100289568 FCGRT
AGXT KBTBD6 ENSG00000234695 ALG12 SLC25A20 IDH1 VAMP1 KMT2B AC005863.1 ENSG00000279602 KDM5A RNU5A-2P RNU6-15P MPZL1 ZEB2 LOC100288637 LDHA AC024610.2 LYL1 HNF4A ENSG00000279684 ARMH2 ZC3H8 ENSG00000249467 MPZL3
FMO7P TAF9B BRD10 AC078962.2 SLC24A3 REXO4 AC135050.1 ENSG00000256950 DLD CEACAMP10 PHLDA3 ENSG00000279446 ENSG00000278050 PRKCI THRAP3 AL139246.5 LINGO1 PIGO-AS1 CPE PEAK3 GPX3 SLC22A11 HHIP-AS1 RNA5S12 ENSG00000266707
ENSG00000264545 SOX8 ERP44 GABRE ENSG00000282836 STAT3 CACNA1D AC006249.1 PNKP PROSER2 UGT1A6 KLHDC4 PIDD1 ENSG00000228393 ENSG00000235495 AP5S1 HSD17B7 CES1 LINC02529 HYCC1 OAZ2 KISS1R RPS7 LINC00391 ENSG00000265451
LOC124903619 AL021578.1 ENTPD4 BBS12 SMARCA5 KRT4 ENSG00000281566 NSMAF AC018926.1 CHCHD1 ENSG00000268581 CYP2E1 SPATC1L MRPS35 ZNF121 OSBP2 ENSG00000252839 LOC101927687 CHST9 URI1 ISLR2-AS1 AL732314.6 ENSG00000218582 RNU6-513P CRISP2
KCTD5 OLA1 CCDC28A-AS1 FARSB GAL3ST4 SBDSP1 HOXA9 SET SCAF11 RN7SKP287 SWSAP1 PCDHGA11 ENSG00000250147 PIGV SSBP3 SCAMP3 RNU6-1337P THAP9-AS1 ITK ZFHX3-AS1 COQ8A ENSG00000258384 PCDHGA9 PCP4L1 MYBPC1
EMSY-DT HDHD5 VPS39 PLEKHN1 ENSG00000252211 LPO KLC1 BAIAP2 LSM10 ACOXL ZFYVE21 ZSWIM2 ENSG00000146521 AP001042.2 RASGEF1A C12orf60 PNN SUSD5 RAB21 CCDC43 IGFBP6 TOP2B NRP1 SRP9 PPP1R1C
AACSP1 LINC01332 HDAC11 RAB34 MTRES1 SLC6A2 EIF2AK4 RNPEP TNRC6B MLLT6 DLGAP4-AS1 KRT8 AL929236.1 SPPL2A MORC2 FGF10 MED28 PANO1 CLDN3 ENSG00000250677 AC005523.1 ENSG00000275956 IP6K1 VRK2 NAMPT-AS1
ENSG00000248215 ARPP21 FHOD1 FFAR4 AC074050.3 TOP6BL AC004817.2 LOC124900922 CCDC9 RNF114 TXN2 AC137590.2 CHRNB4 AC027702.1 LINC02889 LHX6 SESN1 C1orf174 AL355816.2 PAK4 GAREM1 ENSG00000238290 ZNF891 ENSG00000277072 ENSG00000254027
AIG1 MC4R ENSG00000266953 NDUFA6 ENSG00000224416 INKA2 AC018553.1 AC034102.4 ANKRD36B SLC40A1 CACNG7 ENSG00000250243 PRDM10 CEP41 PGM1 AC068473.2 ENSG00000164053 MCUB GBP2 AL021026.1 STIMATE ENSG00000251357 GNA14 BNIP3P32 LINC01036
PNPLA3 ATP5MF-PTCD1 LOX PTGER3 ENSG00000245910 LINC02583 TRAV3 C8orf34 PELP1-DT PLSCR5 ENSG00000254696 ENSG00000229862 KDSR-DT GLYR1 LUZP2 ENSG00000255992 CACNA1A LOC105372430 GLCE TMEM125 ENSG00000248278 MTND2P16 ZSCAN20 DCHS2 SULT1D1P2
PRPF38A ADAMTS12 FAM163A ENSG00000254111 NEIL1 BICRA-AS2 LIMK1 CCDC59 SLC35B3 RNA5SP175 MXD1 ENSG00000233197 MIR6815 FAM193B MRM1 ENSG00000204685 RPS23 ACOT13 POLM LINC00467 ENSG00000231920 RPN1 ENSG00000235108 ENSG00000196096 GPR75
DHRS4L2 AC211476.2 ENSG00000250900 MTCYBP3 RANBP9 ENSG00000266955 ARSD CHCHD6 IL6ST-DT MEF2C-AS1 CYP2B6 PRKAG2 ENSG00000268326 ENSG00000225292 BZW1-AS1 DBIL5P PPP2R2C PLPPR2 ATG3 KCNH2 Z99774.1 ENSG00000273712 ENSG00000259467 ZFAND4 RN7SL225P
PTPRO FBXW8 ENSG00000257489 DUSP8 WNT5A-AS1 EBF1 INF2 MRPL2 NOBOX H1-3 MT-CO3 MED16 HDAC9 RBM7 BX072579.1 JAZF1 MTFR2 LGALS8-AS1 LCMT1-AS2 TIGD7 ENSG00000251151 IFI16 ENSG00000261485 AL589765.6 HCFC1
OSTC INAVA INSIG1 PDGFC ENSG00000226668 CIC AC025271.3 ENSG00000254367 ANKRD35 CXCL3 ENSG00000227799 USP27X KCNJ8 CSRP3 LOC105375743 ENSG00000254080 C22orf23 ENSG00000250159 ENSG00000248993 CFDP1 GPATCH8 ENSG00000254562 AC124893.1 ENSG00000272710 SYBU
HOXA1 RAPGEF3 ENSG00000278039 MIR8054 ENSG00000213434 ZNF764 AF131215.2 DBNDD1 AL133453.1 SLC7A6OS AGO4 LOC105375297 ENSG00000277143 ENSG00000277830 ZNF230 ENSG00000181355 AL356441.1 ARL6 KCNIP4 GET1 JPH2 NPIPB2 DMRT2 ESR2 AGBL1-AS1
ENSG00000236677 IRAG1-AS1 OPRL1 CBARP RAB3GAP2 ZSCAN5A CFAP410 TRBV12-2 AL031768.1 PREX1 HYLS1 ENSG00000282840 TUBA4A AC084882.1 MIR3659HG ENSG00000233047 ENSG00000280245 PI4K2B NAT14 AL360182.2 AP3D1 AC092839.2 TEF NSD1 RNU6-422P
ENSG00000258101 ENSG00000144785 TP63 MIR221 SLC10A2 ENSG00000236491 PSD3 RNU1-23P SCG5 ENSG00000224771 AC024619.2 ENSG00000264245 SPEF2 LINC02149 NDUFAF5 DVL3 ENSG00000225727 ABCG2 PXDN STMN1 PI4KB FGF1 MAP9 BMPER AL513323.1
TIPE2 AC091493.1 RNVU1-2A ENSG00000235701 HES7 GNL3 MAP7-AS1 MIR4674 PDZPH1P MSI1 ENSG00000255309 IDO1 OSBPL7 SLC22A7 CDPF1 SNORD4B ZBED5-AS1 ATP6V1E2 ENSG00000267581 AL158147.1 ENSG00000233190 ENSG00000231276 DLX4 COPS7A LINC00877
AC008060.2 MIR4500HG VWF ST6GALNAC2 GPR162 LSM3 DHX57 PHF7 LOC389199 ENSG00000237775 ENSG00000277809 CHST2 MARCHF3 RANBP17 APBA2 NTN1 ARFRP1 GOLM2 FOCAD-AS1 PTGS1 SLC47A1 E2F7 AC068672.3 OSR1 NCAN
ENSG00000229440 PUS1 SLC34A2 TSKS NEURL2 LOC107984918 NAP1L1 RNA5SP44 ABLIM1 ANKRD33 SEPTIN5 ENSG00000258658 MZF1 EEIG1 RNF112 RPS26 IGLON5 CMTM3 ARL14EPL ENSG00000229288 FARP1 ANKRD55-AS1 ZKSCAN2-DT PYCR1 ELMO3
AC010320.4 CKAP5 ARHGAP21 MFSD11 TREX1 DNM1L TRPV2 PARP14 OR7E136P MIR4307HG CFLAR-AS1 DND1 MIR933 RPL41 CCNC TET2 RNU6-828P AL162258.2 AC061961.1 CTSK EHHADH CHST12 ENSG00000260774 ENSG00000281937 ENSG00000224155
EXOC3 TLE3 CREG1 SYPL2 ZNF497 MIR6790 COG7 ASB8 MTND4P3 MTND6P7 DYNC2H1 CNTLN DUT-AS1 LINC00862 ENSG00000257254 DNASE1 TK1 MIA2-AS1 SARS1 RNF227 NEBL ENSG00000270499 SEPTIN3 EXOSC1 UHRF1
MIR3142 ENSG00000256594 NENF ENSG00000213486 LINC00926 DDIT3 GAS2 ENSG00000222736 SMIM14 CDC20P1 SLC16A3 AC005972.1 SLC27A2 MBD4 AC072062.1 HSPA5-DT AC107952.2 TNFRSF18 ADAM33 FIBCD1 RPS13 MYO5A REV1 PRRG2 OR51B5
CCDC60 ENSG00000239256 LRP8 AC005609.2 TRAJ5 RNU2-48P GATB PGM2 RNF11 LINC00906 TCF19 NRSN2 AC006115.1 LOC124903931 HENMT1 ADGB PRAC1 MAP7D1 VAT1 RB1-DT CCDC63 RBM22 C8orf82 BPTF MIR6509
LRFN3 AL049874.3 UCP2 FKBP9 ENSG00000221990 SLC30A5 IL20RB GCGR EXOSC5 ENSG00000235382 ENSG00000216364 TOX4 RN7SL383P MCM6 ANXA11 GPRASP3 LOC124900238 ENSG00000277466 CD33 ENSG00000231513 DYDC1 NIF3L1 TMEM86A RNF32-AS1 NMRK1
PALS1 MTA1-DT ENSG00000245552 RAD21L1 AL138895.1 CAPN2 ENSG00000279126 AL513122.2 GNPNAT1 POLR2M LOC100420899 MDGA2 HOXC9 AL160408.2 ANKRD31 KSR1 ADK TREX2 CEACAM1 AC093689.1 AC012103.1 WDR1 RNU6-851P AC139887.4 AC008735.2
IGF2BP1 FOXI3 SMPD1 GLRX2 TPR GDE1 CLPX CAPZB PMS2CL PIEZO2 TADA2A AC009041.1 AL035425.2 PRPF40A OR6N2 ZNF563 ENSG00000224899 RN7SKP261 LINC00323 ENSG00000236333 YIF1B ELSPBP1 AC103952.1 CD276 SORBS3
ENSG00000267591 ZP1 ZHX1 ENSG00000267765 RHCE LOC317727 SPATA4 DNAJB14 AL158211.3 SACK1A TLR5 CST3 HOOK2 ENSG00000219273 ALKBH3-AS1 LINC00928 TMEM67 ZBTB32 KCNQ1DN RN7SL263P AC100793.2 AL049794.2 CYP20A1 ZBTB7B TRBV4-1
TRDMT1 ITFG2 MIR136 C15orf61 EMC4 H4C4 FKBP1A RNU6ATAC17P STEEP1 INPP5J MIR450B BASP1 TDRD9 AQP6 OR2AT2P FNDC4 AP001267.1 SLC38A12 ENSG00000279781 ENSG00000187952 ENSG00000268750 LINC01410 GCC2 SLC33A1 FBXO30
SLC35F5 TMEM126A ITGA1 USP18 TRO THOC6 MIR3160-1 ENSG00000273571 ENSG00000250309 ENSG00000213904 URB1 ABCC4 ETNK1-DT CHRNA3 ENSG00000231480 SLC16A2 CCDC181 SGCB RAI2 PAQR4 TMEM106B ENSG00000270761 TSN TUBB4BP5 OFD1
TUBD1 KCNJ15 DYNC2I2 DCDC1 BLNK C16orf46 ENSG00000237922 ENSG00000226987 NCOR1 RBM23 ZFHX4 LINC02944 AL357140.2 CCDC28A MANCR TMEM205 ZNF331 HOMER1 AL136146.2 RNU6-430P LZTS2 C10orf67-AS1 DCT UBE2V1 IGHV1-58
ENSG00000227854 NR4A3 MIR193B ZNF603P ADIPOQ RETREG2 SNRPG SNORD48 CD302 LINC01779 AC022511.1 SNRNP35 R3HCC1 ENSG00000279491 CCDC71 POLR2H RNU6-567P LDOC1 MYO5B GPS2P2 ZNF749 DNAAF8 SMIM36 GARIN2 PHF12
MMAB CD70 BMPR1B NAP1L4 LY6K ENSG00000253379 AC006974.2 MIR4314 RPL18A RN7SL68P ENSG00000214145 AC104260.1 ENSG00000278902 FAM86B3P GID4 ENSG00000255533 LRRC8B METTL14-DT RDH16 CSAD PARP2 ENSG00000253135 SPANXB1 OSGEPL1-AS1 TNIK
TIMM17A LINC00863 PISD FERD3L ETV7 OSGEP KRT18P58 PICALM MEMO1P4 FIBP CFAP184-OT1 BEND6 FRA10AC1 OR5M12P AP001172.2 ENSG00000184414 ENSG00000276087 HILPDA-AS1 CCR1 FZD7 PPIE DMWD LOC105374780 N4BP2 LINC01304
ENSG00000254687 FBXO6 LINC00458 NR1H2 ENSG00000230992 WDR73 RPL34P32 FAM161A ENSG00000250407 FXYD1 ZBTB46 POU2AF3 SVOPL RNU6-1294P RPS6KB1 ENY2 ENSG00000227660 TMEM229A NDUFB8 ANKRD29 AC025183.3 SLC25A33 BHLHE40-AS1 RNU6-943P ENSG00000253266
AL121757.3 POPDC1 ENSG00000215734 AC092435.3 RNU6-190P EIF4A1 CHMP4A PPP2CA LINC01968 GDF9 UTP20 SKA1 LINC02744 MTIF3 STAG3L5P ACBD7 ENSG00000239985 SPRYD3 UACA AC096586.1 IGLV1-51 ENSG00000262008 RNA5SP329 IDH3G ATPAF1
ALDH1A2 RBAK-RBAKDN FASTKD3 ENSG00000186047 SBNO2 PLEKHO1 SPACA6 SNX24 LYRM2 ENSG00000211673 CASC23 LINC02204 RAB17-DT ENSG00000242255 WEE2-AS1 AC013286.1 RBM12B-DT VMA21 IL27RA ARHGEF16 ZFPM2 IGFL1 TMCC1-DT WFDC3 FCF1P10
U2SURP-AS1 TMEM41B ALAD SLC16A5 METTL3 RNA5SP277 ENSG00000254063 ENSG00000279036 ENSG00000280143 RBIS PHYHIPL DDX6 AC108037.1 ZFP30 LYPLA1 C1orf226 ENSG00000235101 ALKBH6 RCC2P8 HOXD3 ENSG00000283189 TMEM38B ENSG00000249421 RNU5D-1 ENSG00000235072
FAM89A RN7SL444P A2MP1 CFL2 TUFM SLC2A10 RPS15AP12 CRB3 ENSG00000278406 CHKB-CPT1B PEX13 TMEM181 MIR128-1 AL450992.1 STARD7 SYNDIG1 LOC102723536 USP53 ASCC2 TMEM165 ANAPC1 AC011611.2 LAX1 GABBR2 ZNF554
ENSG00000230372 ANKRD2 TNIP3 CTNNBL1 SPTY2D1 ENSG00000206145 SAR1A RYR3-DT TMEM266 RARRES2P9 ENSG00000270588 MIR196A2 CCNG2P1 ZNF582 LOC102723566 KRT35 UQCC6 RN7SL304P SAT2 ATG2A ATP2C2 ENSG00000280098 PRKCSH ENSG00000241932 ENSG00000217488
MARCHF7 AL161756.1 MIR6503 ENSG00000267336 RPL17P36 CD58 ZNF213-AS1 DET1 SNORD73B COX6C ANG LOC441179 RPRM DDX46 APAF1 GABPA STC1 SHISA5 ENSG00000248955 AC109471.1 TMEM126B HRNR AL157888.1 AC008878.3 KCNJ2-AS1
RN7SKP122 LOC124905068 AC015802.4 MIR1237 PPP1R8 LRRTM2 ANAPC15 ENSG00000219027 RBPMS-AS1 NMNAT3 GRIN2C SRPK2 ARL1 CCDC107 KLF5 AC120498.9 AL360270.2 WNT6 ENSG00000283221 MAP3K7 ENSG00000267334 ENSG00000220908 ZNF790 ENSG00000249790 ABCC8
ANGEL2 LFNG AGK AC134312.3 SERPINE3 Z98941.1 YES1 GNG4 KRT17 ZNF513 SGF29 RNA5SP412 ZDHHC24 TDRD5 AC097532.2 ENSG00000255136 ENSG00000225136 HLA-DQB2 KRT3 AHSA2P CAB39 ENSG00000269038 HYAL4 MRM3 SCUBE2
ENSG00000237021 ENSG00000278665 ADARB2-AS1 ENSG00000232665 ENO1-AS1 LIX1 EXTL3 WDR35 TMEM135 TRABD2B MT-TD LINC00968 SH3BP2 ENSG00000270419 DCTPP1 FHIP1A-DT DNMT3A CACNA1B AL162412.1 ENSG00000279901 PSMA6 FOXS1 ENSG00000253439 FKTN-AS1 ENSG00000228782
AL138831.2 EFCAB10 ENSG00000280312 RHOB EMC2 SPINK9 MT-TG RTL6 DYNLT1 RAB43 TOE1 ATAD2B GALT GEMIN7 RPL37P19 PPIC ENSG00000224093 NOD1 CIAO3 TDRG1 ADAM28 SGCE CMTR2 CRHR1 ENSG00000254811
MIR4507 CC2D2A RAB6D EDEM2 RABL2B LINC02482 ENSG00000224806 LRRC75A FRAT2 SHKBP1 TRAJ41 ENSG00000277142 LINC01730 LOXL1-AS1 PALD1 ENTREP2 KCNH5 LOC100419654 CYFIP1 RNU5B-1 C11orf68 LINC02817 VPS9D1-AS1 CSTF2 MOGS
PLA2G6 LOC107984643 GRM4 AL512288.1 KTN1 LRRC49 ENSG00000230604 ITIH2 MARK2P11 AC013394.1 H2AC15 LOC105371240 ENSG00000271880 EFNA5 IL1RAPL2 EEF1AKMT2 KDM7A NLRC5 CIZ1 SCPEP1 TMTC3 GABARAP BACE1 CXCR3 KRT8P50
ABCB9 EIF2AK3-AS1 METTL26 ZNF26 RUNDC3B PRORP ENSG00000225745 ADGRL2 ENSG00000225173 LARP1 SLC7A7 SPG21 MIR1262 SPR APEX1 ENSG00000254887 LINC02987 FRG1JP ATP5MC2 CCDC157 NUDT2 WRN AC134772.1 RN7SL391P YPEL3-DT
EVPLL RNF215 AP002433.1 HIP1R SNRPF-DT E2F1 IDH2 OR4G3P RNU5F-4P TDRD3 CDC42BPB ZNF594 STK32C ENSG00000270745 ATP5MFP1 AC064801.1 INTS14 RAB3B CWC25 SH3PXD2A ENSG00000240774 DUSP6 HYMAI GRID1 CILP2
TMEM196 WDR20 SNRNP27 CCL27 MTND5P34 LINC01359 PMS2P4 Z97652.1 PDCD11 AL135878.1 AMZ2P1 AC016877.3 ENSG00000236939 RNU7-25P ENSG00000268942 MIR9-1HG DAOA MIR4711 RPL23P8 TRBJ2-1 TOM1L1 AC010551.1 PRTFDC1 ALG6 PDE4B
DISP1 CHCHD4 FGFR4 NQO2-AS1 ENSG00000234772 THOC2 ENSG00000249238 IARS2 RHBDL3 MIR3945 ASF1A APBB3 ENSG00000276528 SMPD4BP TMEM65 ARHGEF19 CYP4F2 MEIS3 RNA5SP243 H2BC8 STX16-NPEPL1 MRPL57P3 CYGB YPEL1 OTUB2
LINC02617 AL133346.1 GCSH TRAPPC6B AC027801.3 C11orf96 SELENOOLP ECE2 AC027237.4 ENSG00000260519 AL583722.4 SNTG2 EZH2 TBL3 RPL13A ZNF33B P2RX5 C2CD5 ENSG00000273908 KLK4 GEMIN2 HES1 MIR4515 FOXP4-AS1 ZNF714
COX4I1P2 FNBP4 BOLA1 CLCN2 ASNS ADGRF4 DIAPH1 ENSG00000254702 RCOR3 EID2 ENSG00000170688 LINC02284 FBXL12 RAD21 BBS10 NUDT3 HIRIP3 RNU2-28P ENSG00000256276 PI4K2A ENSG00000255469 ARHGAP1 AC015853.1 CCNL1 ENSG00000130703
ADGRE3 ENSG00000280400 ENSG00000259641 RASGRP4 C19orf73 FAM9B AC007228.1 HOOK1 MAPK9-DT ENSG00000267314 SNORA48B AC007333.2 TMEM192 ZDHHC12 CEP85 LOC101927143 FZD10-AS1 AC138058.1 ENSG00000260678 TNFSF12-TNFSF13 ZSCAN5C PDE1B PRSS12 AC021439.1 F9
MICAL1 ENSG00000279014 ENSG00000168852 FAM171A2 ENSG00000229703 AL589935.1 TRPV3 PATE4 ZMYM5 AF129408.1 DCAF16 KLRD1 SALL4 SUGP1 NDUFAF3 WDR53P1 LPIN2 MAPRE1 GRM3 ENSG00000224820 ZNF429 MTAP HCN4 ENSG00000232298 OR52Q1P
RIPOR2 CMTM7 MIR302D PLEKHJ1 THEM4 PDE3A SENP5 RRBP1P1 SPZ1 AP003119.3 HTR5A-AS1 NUP50 ENSG00000279581 HES4 ENSG00000236963 ENSG00000258142 TMEM121B NAA80 MT-TI LINC01520 NUP188 MTDH MOSMO ANKDD1A AC015674.1
ENSG00000271727 AC007823.1 ENSG00000183308 LOC105370532 NBPF12 SGK3 RBM38 WRAP53 NPRL3 MIR4259 MT-TF KAT6B HSD3BP2 EPS8L2 AC005537.1 ENSG00000276150 MED27 RPP25L PINX1 AANAT RAB33B AL590408.1 SHLD2 ENSG00000213877 UXT-AS1
YTHDF3 VWC2 ARHGEF12 KIRREL3 MIR30E SCAT1 REL-DT SUN1 ADAT1 MALT1 HOXD9 ATP5F1C USP49 HOXC-AS1 AC040904.1 RIMKLB ZNF708 PPP2R5B GOLGA2P9 RPL21P87 LINC01013 RPS12 ENSG00000272657 HPGD AC243571.2
